Gene set: RPS6KA4
Species: Homo sapiens
Database: Harmonizome dataset KEA Substrates of Kinases
Description: ribosomal protein S6 kinase, 90kDa, polypeptide 4. This gene encodes a member of the RSK (ribosomal S6 kinase) family of serine/threonine kinases. This kinase contains 2 non-identical kinase catalytic domains and phosphorylates various substrates, including CREB1 and c-fos. Alternate transcriptional splice variants of this gene have been observed but have not been thoroughly characterized. [provided by RefSeq, Jul 2008] (NCBI Entrez Gene Database, 8986)
Link: http://www.ncbi.nlm.nih.gov/gene/8986
Set type: kinase
Association: substrate-kinase associations from low-throughput or high-throughput phosphoproteomics data
Measurement: association by data aggregation

Genes (7):
ATF1, CREB1, HMGN1, MAP2K1, MAPK14, RELA, RPS6KA4
